Transcription factor: ZFP30 (ZFP30 zinc finger protein)
Species: Homo sapiens
Database: ChEA3 tissue library, lymphatic
Content: genes co-expressed with the factor in samples of this tissue

Co-expressed genes (300):
ZNF283, MRPL42, SNAPC3, ZNF225, ZNF136, ZNF780B, TSLIG2, GNL3L, VPS50, ZNF714, CTD-2192J16.17, CSNK1G3, ZFP37, TTC21B, ABRAXAS1, UBR1, INTS8, ZNF570, GTPBP10, ZNF143, ZNF569, TDRD3, AMN1, B3GALNT2, PGM5P2,
THOC5, HACE1, ZSCAN20, RABEP1, ACOXL, ZFP14, ZFP82, FAM204A, ZNF45, UPF2, ZNF678, ZNF852, RP11-286N22.8, ZNF772, ZSCAN29, CMSS1, ZRANB3, SMAD2, ZNF717, ZNF268, CEP295, ABCB7, ZNF555, TOGARAM1, RSPRY1,
ZNF407, KIN, ZNF544, ZNF124, ZNF252P, CHD4, ZNF586, ZNF277, ZNF616, FRYL, FUBP1, ZNF621, TFAP4, CTDSPL2, RUFY2, HEMK2, MSH3, TBCK, UBE3C, ARMC9, TMEM87A, CTD-2369P2.10, MED17, NFX1, TRPM7,
LRRC58, RBAK, NUP88, THRAP3, RP11-608O8.2, STAG2, RTTN, ATP7A, BIRC6, CECR2, MDN1, CHD6, ZNF490, ZNF461, DMXL1, ILDR1, ZZZ3, ZNF441, ZNF557, TRMT2B, STRN3, ZNF141, EFHB, WDR11, ERBIN,
KATNAL2, SYT5, VCPIP1, LYRM7, TCEANC, MIER1, HBS1L, CTD-2245F17.3, MACO1, ZNF426, ZNF226, ZNF559, CFAP97, ZNF236, ZNF439, RAD17, POLR3D, PCYT1B, ANKRD26, BRWD1, AC007192.4, PRPH, CHD9, RFX3, LEMD3,
RALBP1, CNGB1, ZNF546, UBE3A, ZNF780A, MED23, RBM15, CHD8, SCFD1, GFI1B, PLCG2, ZNF254, UBA6, TUBD1, PEX1, BIVM-ERCC5, KDM1B, USP33, ZNF823, CBR4, DNAL1, ESCO1, UBR2, ATRX, ATP6V0A2,
GTF3C3, ZNF493, TSEN2, PHF20L1, IPMK, METTL9, TCFL5, RPRD1A, ZNF737, RNASEH2B, AQP11, LTN1, NCOR1, ZNF234, ZNF644, USP37, CCDC18, ZNF654, ZNF610, CDKL5, KRABD5, RP5-874C20.8, PPP1R21, MGA, DOP1A,
TRIM63, GLYATL2, DHX40, ZNF329, PTCD3, ZNF35, RIF1, RBM41, SYT4, TUT4, MIOS, NUBPL, USP34, ZNF844, FAM221A, NUP133, RP11-1264N5.1, PBRM1, TM9SF3, SLC4A1AP, DOC2A, ZNF790, TBC1D5, TRIP11, RP11-146E13.5,
HERC4, TP53BP1, CHURC1-FNTB, LA16C-60H5.7, ICE2, PFN4, RUNDC1, CEP19, AKAP9, CYP20A1, TLK2, NUP107, LY75-CD302, MYL2, GEMIN5, RP11-497J7.2, RP11-730G20.2, PLLP, MRE11, ZNF235, UTP20, NEMF, G2E3, TDRD7, NRIP2,
RASL10B, CEP290, ZMYM4, ZNF260, INMT-MINDY4, NKAP, MFN1, MAP1LC3C, ZNF793, SMG8, PTGR2, TH, AMPD1, B4GALNT4, PNPLA4, MAP3K4, PABPN1L, ZNF420, RP11-174F8.1, SPIN2A, PRDM5, SEPTIN3, LRBA, USP45, FXYD6-FXYD2,
ZNF833P, ZNF674, EPO, RASGEF1C, C6orf141, IGHV5-51, DDX6, ALG11, RNF41, NKAPD1, PMS2, PHIP, PMF1-BGLAP, RP11-296A16.1, PGC, DEFB124, UBXN7, ZNF382, ZNF607, SMARCA5, WASHC3, EFHC1, ZNF713, TNNI1, HLTF,
NMNAT1, ZNF510, COL28A1, ZYG11B, ZFP91-CNTF, SEC23A, SPRING1, RP11-578F21.1, PCM1, SLC35F5, UBR5, CCDC138, HERC2, ZNF227, RP11-578F21.6, S100A6, CPSF2, ZNF253, TUBGCP5, RP11-307A17.2, PTPN2P2, FRMPD4, CEP70, CDC42EP3P1, SMARCAD1
